# histone H4K12 acetyltransferase activity

Organism: Candida tropicalis MYA-3404
Source: Gene Ontology annotations
Aspect: molecular function
Evidence codes: IEA electronic annotation

Catalysis of the reaction: acetyl-CoA + histone H4 L-lysine (position 12) = CoA + histone H4 N6-acetyl-L-lysine (position 12).

Genes annotated directly (3):
- ESA1 (NuA4 histone acetyltransferase complex catalytic subunit): enables, IEA
- HAT1 (histone acetyltransferase catalytic subunit): enables, IEA
- HAT2 (Hat2p): enables, IEA

Identifier: GO:0043997
Synonyms: histone acetylase activity (H4-K12 specific); histone acetyltransferase activity (H4-K12 specific); histone H4-K12 acetyltransferase activity; histone lysine N-acetyltransferase activity (H4-K12 specific)
Parent terms: is a histone H4 acetyltransferase activity
